ZFP69B (ZFP69 zinc finger protein B)
Homo sapiens, ChEA3 tissue library, prostate

Content: genes co-expressed with the factor in samples of this tissue

Co-expressed genes (300):
CPLANE2, TLCD4-RWDD3, ZSCAN20, GPATCH3, ATXN7L2, ATG4C, TSSK3, SMIM1, PARS2, CCDC17, ZNF691, SPAG17, ZMYND12, TFAP2E, RP11-58A11.2, CCDC163, RP11-767N6.2, RP4-740C4.5, SPATA1, FAAHP1, GFI1, RP11-490K7.4, BMP8A, CIROZ, ANO7L1,
EPHX4, ELOCP19, OSCP1, EFCAB7, RPS15AP10, MMEL1, KTI12, SYT6, PPM1J, KCNA3, ANKRD13C-DT, ZFP69, ARMH1, CALML6, TNNI3K, RP5-1052I5.2, PLPPR4, GPR61, TEX38, FTH1P1, TEKT2, C1QTNF12, DYNLT4, DIRAS3, CD101,
EXTL1, RHCE, CFAP276, SVBP, FAM167B, RBP7, AKR7A3, NPPA, KIF17, RP11-244H3.4, FRRS1, CORT, BEST4, ADORA3, ZNF215, RP4-635E18.9, FAM229A, RSPO1, TOE1, DMBX1, GIPC2, SLC45A1, TAL1, ST6GALNAC3, ZNF683,
OXCT2, FOXO6, CFAP57, AKR7L, COL24A1, XKR8, PDIK1L, CYB561D1, DCDC2B, PLA2G5, FPGT, TAFA3, KCNA2, RP5-864K19.6, C1orf216, GPR3, IL23R, RAB42, AUNIP, TMIGD3, RP11-345P4.6, HENMT1, MDS2, TRIT1, RWDD3,
CENPS-CORT, MCOLN2, AMIGO1, EVA1B, DIO1, ST3GAL3, TNFRSF8, DISP3, SLC30A2, DCLRE1B, FAM110D, EXO5, MIIP, TRMT13, SLC66A1, HCRTR1, HES5, CHD5, ZSWIM5, PERM1, MASP2, TBX15, PPIEL, TRIM45, C1orf50,
PTPN22, UBL4B, TP73, ZMYM1, BEND5, ZMYM6, CYP4Z1, MECR, FNDC5, PANK4, AP4B1, PPIH, SYPL2, LSM10, IFT25, RP11-486B10.4, SCNN1D, WNT4, GJA9, PAFAH2, PIGV, SLC35E2A, DDX11L9, GPX7, MUTYH,
SLC25A34, BCL2L15, E2F2, TRNAU1AP, UBXN10, GABRD, CCDC24, ST7L, FPGT-TNNI3K, TRIM62, ERICH3, LURAP1, CTRC, KYAT3, MTF2, TAS1R3, MED18, C1orf159, TMEM39B, WDR47, SLC1A7, CD58, PRDM16, WRAP73, MYCL,
S1PR1, AC008759.1, C1orf174, BMP8B, TEX46, LRRC40, SNIP1, AGMAT, KDF1, SLC5A9, DFFB, PLEKHN1, CSMD2, DRAM2, STXBP3, LCK, ADGRB2, ZBTB17, ZBTB48, C1orf162, DDX20, LZIC, CENPS, EXTL2, SLC22A15,
SIKE1, KANK4, DNAJC6, CZIB, GJA4, SMIM12, KCNAB2, ANKRD65, TRAPPC3, ANKRD13C, UBIAD1, PPCS, ADPRS, UBE2FP3, CCDC28B, CD164L2, C1orf210, ZYG11A, PPP1R8, TMEM61, IQCC, IAPP, IL12RB2, ALX3, AK5,
C1orf52, TTC4, RAD54L, PLA2G2D, CLCNKA, PYHIN1, PSRC1, ZNF684, GMEB1, ZNF593, RNF220, PHF13, HPDL, IGSF21, RHBG, CASP9, FHL3, LLNLF-173C4.2, CA6, UBE2J2, SHISAL2A, RP11-570L14.1, TMEM35B, HMGCL, RP11-465B22.3,
BDKRB1, FCN3, CC2D1B, RSBN1, MAGOH, FAM43B, CLCC1, TAF12, RP4-730K3.3, HTR1D, GTF2B, NAP1L4P1, KLHL27, CELA2B, SYDE2, RHBDL2, TYW3, RAVER2, PITHD1, CD2, CASS4, CAMTA1, RP1-134O19.3, CYP2J2, ERMAP,
RP5-1056L3.3, TMEM240, RER1, NPHP4, MTF1, RP11-426L16.10, GEMIN8P4, PEX14, DNAI3, MPL, TMEM167B, PGAM1P11, RPL7P8, RP4-803A2.2, CPLX4, TMEM53, MED8, NFYC, ANKRD34A, MKNK1, SEPTIN14, TMEM222, CDKN2C, GRIK3, AMPD2
